Organism: Homo sapiens
Source: Enrichr library BioPlex 2017
Set type: proteins that physically interact with the named protein or belong to its complex
Resource: http://bioplex.hms.harvard.edu/

Genes (17):
- NCKIPSD (NCK interacting protein with SH3 domain)
- CROCC (ciliary rootlet coiled-coil, rootletin)
- ARHGEF6 (Rac/Cdc42 guanine nucleotide exchange factor 6)
- EXOC1 (exocyst complex component 1)
- MAFF (MAF bZIP transcription factor F)
- FBXO28 (F-box protein 28)
- TMOD4 (tropomodulin 4)
- NCK2 (NCK adaptor protein 2)
- ARHGEF7 (Rho guanine nucleotide exchange factor 7)
- LPXN (leupaxin)
- RABGGTB (Rab geranylgeranyltransferase subunit beta)
- SYNC (syncoilin, intermediate filament protein)
- CAMK4 (calcium/calmodulin dependent protein kinase IV)
- POTEB (POTE ankyrin domain family member B)
- ICAM1 (intercellular adhesion molecule 1)
- GIT2 (GIT ArfGAP 2)
- PSMC5 (proteasome 26S subunit, ATPase 5)

Set: GIT1
